ANGPTL3
Homo sapiens, Harmonizome dataset Pathway Commons Protein-Protein Interactions

angiopoietin-like 3. This gene encodes a member of a family of secreted proteins that function in angiogenesis. The encoded protein, which is expressed predominantly in the liver, is further processed into an N-terminal coiled-coil domain-containing chain and a C-terminal fibrinogen chain. The N-terminal chain is important for lipid metablism, while the C-terminal chain may be involved in angiogenesis. Mutations in this gene cause familial hypobetalipoproteinemia type 2. [provided by RefSeq, Feb 2013] (NCBI Entrez Gene Database, 27329)

Link: http://www.ncbi.nlm.nih.gov/gene/27329
Set type: interacting protein
Association: protein-protein associations from low-throughput or high-throughput protein-protein interaction data
Measurement: association by data aggregation

Genes (5):
HNF1A, UBC, ITGAV, ITGA5, ITGB3
